Organism: Homo sapiens
Source: miEAA, miRTarBase mature

microRNAs (1):
hsa-miR-335-5p

microRNA set: TMPRSS11D
